Organism: Homo sapiens
Source: Enrichr library PFOCR Pathways 2023
Set type: genes read from a pathway figure of a published paper
Resource: https://pfocr.wikipathways.org/

Genes (9):
- TIRAP (TIR domain containing adaptor protein)
- CD14 (CD14 molecule)
- TRAF6 (TNF receptor associated factor 6)
- LBP (lipopolysaccharide binding protein)
- IRF3 (interferon regulatory factor 3)
- TLR4 (toll like receptor 4)
- MYD88 (MYD88 innate immune signal transduction adaptor)
- TBK1 (TANK binding kinase 1)
- TRAF3 (TNF receptor associated factor 3)

Set: PMC4918253 F1
Study: PMC4918253
